Organism: Homo sapiens
Source: Harmonizome dataset GO Biological Process Annotations 2025
Set type: biological process
Association: gene-biological process associations from curated gene annotations
Measurement: association by literature curation

Genes (303):
ABR, ACVR1, AGER, AKAP12, AKAP13, AKAP5, AKAP6, AKR1C3, AKT1, ALOX15, AMFR, ANKRD54, ARAF, ARAP1, ARHGAP1, ARHGAP10, ARHGAP11A, ARHGAP11B, ARHGAP15, ARHGAP18, ARHGAP19, ARHGAP20, ARHGAP21, ARHGAP22, ARHGAP23,
ARHGAP26, ARHGAP27, ARHGAP28, ARHGAP29, ARHGAP30, ARHGAP31, ARHGAP32, ARHGAP35, ARHGAP39, ARHGAP4, ARHGAP40, ARHGAP44, ARHGAP45, ARHGAP5, ARHGAP6, ARHGAP8, ARHGAP9, ARHGEF1, ARHGEF10, ARHGEF10L, ARHGEF11, ARHGEF12, ARHGEF15, ARHGEF17, ARHGEF19,
ARHGEF2, ARHGEF25, ARHGEF28, ARHGEF3, ARHGEF4, ARHGEF40, ARHGEF5, ARHGEF7, ARHGEF9, ATM, ATP6AP2, AURKA, AURKB, BCL3, BCR, BMP6, BOP1, BUB1B-PAK6, CALM2, CAPN3, CD24, CDH5, CEACAM1, CHEK1, CHEK2,
CHN1, CLEC6A, CLEC7A, CMKLR1, CPNE1, CRK, CRNN, CSF1R, CTNND1, CYLD, DAB2IP, DAPK2, DEF6, DHRS3, DIPK2A, DLC1, DLG1, DNMBP, DOCK2, DOCK3, DOCK8, DYRK2, ECT2, EDA, EFNA1,
EP300, EPHA4, EZR, F2RL1, FAM13A, FAM13B, FBXL2, FBXO9, FGD1, FGD2, FGD3, FGD4, FGD5, FGF1, FLCN, FSHR, GBA1, GBP1, GBP7, GMIP, GNA12, GNA13, GPAT3, GPHB5, GRAP,
GRAP2, GRB2, HIPK2, HSPB1, IL1B, ITFG2, ITGAV, ITSN1, JPT2, KALRN, KAT6A, KCTD11, KDR, KMT5A, LRRK2, LYN, MAP2K6, MAP4K4, MAPKAPK5, MAPT, MCF2, MCF2L, MINK1, MLF1, MOB3B,
MPZ, MTOR, MYO9A, MYO9B, MYOC, NEK8, NF2, NGEF, NLGN1, NLRP12, NOP2, NOP53, NUAK1, NUAK2, OBSCN, OPTN, PAK1IP1, PAK4, PDE2A, PDE3B, PDPK1, PECAM1, PGAP1, PHLPP1, PIDD1,
PIGBOS1, PIP4P1, PIP5K1A, PIP5K1B, PIP5K1C, PJA2, PKHD1, PKN1, PKN2, PLCG2, PLEKHG1, PLEKHG3, PLEKHG4, PLEKHG4B, PLEKHG5, PLEKHG6, PLK3, PLPP3, PPM1A, PPM1B, PPM1D, PPM1K, PPM1N, PPP1R16B, PRDM11,
PREX1, PREX2, PRMT5, PRPF38B, PTEN, PTPMT1, PTPN11, PTPN13, PTPN22, PYCARD, RACGAP1, RAPGEF3, RASGRF2, RASSF2, RCN3, REPS1, RFFL, RGN, RHOD, RHOF, RHOU, RICTOR, RIT2, RNF34, RNF41,
ROS1, RPF2, RPL11, RPL5, RRAGB, RRAGC, RRAS, RRS1, SACK1D, SAMD5, SAMSN1, SASH3, SEPSECS, SETD9, SGK1, SGMS1, SH3BP1, SHOC2, SIRT1, SMIM29, SMYD2, SNW1, SPATA13, SPHK2, SPRED1,
SPRED2, SQSTM1, SRGAP2, STARD13, STK11, STK24, STK4, STK40, STYXL1, SUMO4, SWAP70, SYDE2, TAF1, TAGAP, TAOK3, TBCK, TEK, TIAM1, TIAM2, TMBIM4, TMEM127, TNF, TNFSF11, TNIK, TP53RK,
TRAF1, TRAF3, TRAF4, TRAF5, TRAF6, TREM2, TRIM6-TRIM34, TRIO, TTI1, UBE2N, UBE2V1, UFL1, ULK4, URB2, USP2, USP7, VAV1, VAV2, VAV3, VEGFA, VRK2, VWF, WDR54, WNT5A, WWC1,
WWC2, WWC3, ZFAND6

Set: regulation of intracellular signal transduction
Any process that modulates the frequency, rate or extent of intracellular signal transduction. (Gene Ontology, GO_1902531)
Link: http://amigo.geneontology.org/amigo/term/GO:1902531
